Organism: Homo sapiens
Source: Enrichr library Rare Diseases AutoRIF Gene Lists
Set type: genes associated with a disease
Resource: https://amp.pharm.mssm.edu/geneshot/

Genes (84):
- ALDH1A3 (aldehyde dehydrogenase 1 family member A3)
- ARID1B (AT-rich interaction domain 1B)
- BCOR (BCL6 corepressor)
- BMP4 (bone morphogenetic protein 4)
- BOLL (boule RNA binding protein)
- C12orf57 (chromosome 12 open reading frame 57)
- CHAT (choline O-acetyltransferase)
- CHML (CHM like Rab escort protein)
- CHRM3 (cholinergic receptor muscarinic 3)
- COX7B (cytochrome c oxidase subunit 7B)
- CREBBP (CREB binding lysine acetyltransferase)
- CTDP1 (CTD phosphatase 1)
- DPYD (dihydropyrimidine dehydrogenase)
- EAPP (E2F associated phosphoprotein)
- EFHC2 (EF-hand domain containing 2)
- ERG (ETS transcription factor ERG)
- EZH2 (enhancer of zeste 2 polycomb repressive complex 2 subunit)
- FMR1 (fragile X messenger ribonucleoprotein 1)
- FRAS1 (Fraser extracellular matrix complex subunit 1)
- GAL (galanin and GMAP prepropeptide)
- GJA1 (gap junction protein alpha 1)
- GLI3 (GLI family zinc finger 3)
- GREM2 (gremlin 2, DAN family BMP antagonist)
- HCCS (holocytochrome c synthase)
- HMGB3 (high mobility group box 3)
- HP (haptoglobin)
- HSPA5 (heat shock protein family A (Hsp70) member 5)
- INPP5K (inositol polyphosphate-5-phosphatase K)
- INS (insulin)
- KDM6A (lysine demethylase 6A)
- KLF4 (KLF transcription factor 4)
- KMT2A (lysine methyltransferase 2A)
- KMT2D (lysine methyltransferase 2D)
- MAB21L2 (mab-21 like 2)
- MAOA (monoamine oxidase A)
- MAOB (monoamine oxidase B)
- MARS1 (methionyl-tRNA synthetase 1)
- MITF (melanocyte inducing transcription factor)
- MSX2 (msh homeobox 2)
- NAA10 (N-alpha-acetyltransferase 10, NatA catalytic subunit)
- NDP (norrin cystine knot growth factor NDP)
- NDUFB11 (NADH:ubiquinone oxidoreductase subunit B11)
- NMS (neuromedin S)
- NPAS3 (neuronal PAS domain protein 3)
- NR0B1 (nuclear receptor subfamily 0 group B member 1)
- OPN3 (opsin 3)
- OTX2 (orthodenticle homeobox 2)
- PAX2 (paired box 2)
- PAX3 (paired box 3)
- PAX6 (paired box 6)
- PAXIP1 (PAX interacting protein 1)
- PEX2 (peroxisomal biogenesis factor 2)
- POU1F1 (POU class 1 homeobox 1)
- POU3F4 (POU class 3 homeobox 4)
- PQBP1 (polyglutamine binding protein 1)
- PTER (phosphotriesterase related)
- PUF60 (poly(U) binding splicing factor 60)
- RAB18 (RAB18, member RAS oncogene family)
- RAB3GAP1 (RAB3 GTPase activating protein catalytic subunit 1)
- RAB3GAP2 (RAB3 GTPase activating non-catalytic protein subunit 2)
- RABGAP1 (RAB GTPase activating protein 1)
- RAI2 (retinoic acid induced 2)
- RARB (retinoic acid receptor beta)
- RGS7 (regulator of G protein signaling 7)
- SMARCA4 (SWI/SNF related BAF chromatin remodeling complex subunit ATPase 4)
- SMS (spermine synthase)
- SNX3 (sorting nexin 3)
- SNX6 (sorting nexin 6)
- SOX10 (SRY-box transcription factor 10)
- SOX2 (SRY-box transcription factor 2)
- SOX3 (SRY-box transcription factor 3)
- SOX9 (SRY-box transcription factor 9)
- SRD5A2 (steroid 5 alpha-reductase 2)
- STRA6 (signaling receptor and transporter of retinol STRA6)
- STRADA (STE20 related adaptor alpha)
- STS (steroid sulfatase)
- TBC1D20 (TBC1 domain family member 20)
- TBCE (tubulin folding cofactor E)
- TENM3 (teneurin transmembrane protein 3)
- TP53BP2 (tumor protein p53 binding protein 2)
- UBE3B (ubiquitin protein ligase E3B)
- WT1 (WT1 transcription factor)
- ZEB2 (zinc finger E-box binding homeobox 2)
- ZFHX4 (zinc finger homeobox 4)

Set: Microphthalmia mental deficiency
